Organism: Xenopus tropicalis
Source: Gene Ontology annotations
Aspect: biological process
Evidence codes: IEA electronic annotation

Genes annotated directly (1):
- fancm (FA complementation group M): acts upstream of or within, IEA

Further genes annotated to more specific terms (41):
ankle1, brip1, brme1, c4h1orf146, ccnb1ip1, cenps, cenpx, cntd1, dmc1, eme1, eme2, ercc4, fancd2, fignl1, hfm1, meiob, mnd1, msh4, msh5, mus81, psmc3ip, rabggtb, rad51, rad51c, rad51d,
rad54b, rad54l, rmi1, rnf212, rnf212b, shoc1, six6os1, slx4, snrnp200, spo11, syce3, sycp1, tex11, top2a, top2b, trip13

GO term: homologous recombination
A DNA recombination process that results in the exchange of an equal amount of genetic material between highly homologous DNA molecules.
Identifier: GO:0035825
Synonyms: interchromosomal DNA recombination; interstrand DNA recombination
Parent terms: is a DNA recombination
Child terms with annotated genes: reciprocal homologous recombination (41)
